# resistance to tert-butyl hydroperoxide (part 2 of 3)

Organism: Schizosaccharomyces pombe
Source: PomBase single-locus phenotype annotations

An increased chemical resistance phenotype observed in the vegetative growth phase of the life cycle in which cells grow in the presence of a higher concentration of tert-butyl hydroperoxide (TBHP or t-BOOH) than normal.

Genes whose perturbation gives this phenotype, continued:
- SPOM_SPBC1773.03C: SPBC1773.03cdelta (deletion, cell growth assay) PMID:37787768
- cox24: cox24delta (deletion, cell growth assay) PMID:37787768
- par2: par2delta (deletion, cell growth assay) PMID:37787768
- SPOM_SPAC8E11.06: SPAC8E11.06delta (deletion, cell growth assay) PMID:37787768
- ate1: ate1delta (deletion, cell growth assay) PMID:37787768
- cyc2: cyc2delta (deletion, cell growth assay) PMID:37787768
- gal7: gal7delta (deletion, cell growth assay) PMID:37787768
- klp2: klp2delta (deletion, cell growth assay) PMID:37787768
- rnf10: rnf10delta (deletion, cell growth assay) PMID:37787768
- ubi2: ubi2delta (deletion, cell growth assay) PMID:37787768
- arg1: arg1delta (deletion, cell growth assay) PMID:37787768
- etf1: etf1delta (deletion, cell growth assay) PMID:37787768
- rpl702: rpl702delta (deletion, cell growth assay) PMID:37787768
- ppr6: ppr6delta (deletion, cell growth assay) PMID:37787768
- iec5: iec5delta (deletion, cell growth assay) PMID:37787768
- vtc2 (polyphosphate synthetase): vtc2delta (deletion, cell growth assay) PMID:37787768
- xdj1: xdj1delta (deletion, cell growth assay) PMID:37787768
- bud6: bud6delta (deletion, cell growth assay) PMID:37787768
- reb1: reb1delta (deletion, cell growth assay) PMID:37787768
- set13: set13delta (deletion, cell growth assay) PMID:37787768
- gef1: gef1delta (deletion, cell growth assay) PMID:37787768
- cap1: cap1delta (deletion, cell growth assay) PMID:37787768
- atf1: atf1delta (deletion, cell growth assay) PMID:18003976
- ase1: ase1delta (deletion, cell growth assay) PMID:37787768
- wdr7: wdr7delta (deletion, cell growth assay) PMID:37787768
- rps3002: rps3002delta (deletion, cell growth assay) PMID:37787768
- eif21: eif21delta (deletion, cell growth assay) PMID:37787768
- SPOM_SPBC2G5.01: SPBC2G5.01delta (deletion, cell growth assay) PMID:37787768
- ssu72: ssu72delta (deletion, cell growth assay) PMID:37787768
- pcf2: pcf2delta (deletion, cell growth assay) PMID:37787768
- spn6: spn6delta (deletion, cell growth assay) PMID:37787768
- SPOM_SPCC622.15C: SPCC622.15cdelta (deletion, cell growth assay) PMID:37787768
- rox3: rox3delta (deletion, cell growth assay) PMID:37787768
- SPOM_SPCC569.07: SPCC569.07delta (deletion, cell growth assay) PMID:37787768
- prt2: prt2delta (deletion, cell growth assay) PMID:37787768
- mug28: mug28delta (deletion, cell growth assay) PMID:37787768
- rec25: rec25delta (deletion, cell growth assay) PMID:37787768
- sqs2: sqs2delta (deletion, cell growth assay) PMID:37787768
- pht1: pht1delta (deletion, cell viability assay) PMID:34984977
- SPOM_SPCC74.04: SPCC74.04delta (deletion, cell growth assay) PMID:37787768
- SPOM_SPAPJ691.02: moh1delta (deletion, cell growth assay) PMID:37787768
- dam1: dam1delta (deletion, cell growth assay) PMID:37787768
- tim13: tim13delta (deletion, cell growth assay) PMID:37787768
- SPOM_SPCC16C4.04: pex26delta (deletion, cell growth assay) PMID:37787768
- epe1: epe1delta (deletion, cell growth assay) PMID:37787768
- gef2: gef2delta (deletion, cell growth assay) PMID:37787768
- arg4: arg4delta (deletion, cell growth assay) PMID:37787768
- dlp1: dlp1delta (deletion, cell growth assay) PMID:37787768
- rpl44: rpl44delta (deletion, cell growth assay) PMID:37787768
- rps1801: rps1801delta (deletion, cell growth assay) PMID:37787768
- mal3: mal3delta (deletion, cell growth assay) PMID:37787768
- vam6: vam6delta (deletion, cell growth assay) PMID:37787768
- SPOM_SPAC12B10.01C: hul6delta (deletion, cell growth assay) PMID:37787768
- SPOM_SPAC17A2.10C: SPAC17A2.10cdelta (deletion, cell growth assay) PMID:37787768
- SPOM_SPCC162.02C: SPCC162.02cdelta (deletion, cell growth assay) PMID:37787768
- ubc7: ubc7delta (deletion, cell growth assay) PMID:37787768
- eis1: eis1delta (deletion, cell growth assay) PMID:37787768
- lsb5: lsb5delta (deletion, cell growth assay) PMID:37787768
- ero11: ero11delta (deletion, cell growth assay) PMID:37787768
- nat10: nat10delta (deletion, cell growth assay) PMID:37787768
- dph7: dph7delta (deletion, cell growth assay) PMID:37787768
- SPOM_SPAC11H11.03C: SPAC11H11.03cdelta (deletion, cell growth assay) PMID:37787768
- lub1: lub1delta (deletion, cell growth assay) PMID:37787768
- pkp1: pkp1delta (deletion, cell growth assay) PMID:37787768
- coq8: coq8delta (deletion, cell growth assay) PMID:21818608; coq8delta (deletion, cell growth assay) PMID:27005325
- bdf2: bdf2delta (deletion, cell growth assay) PMID:37787768
- nce101: nce101delta (deletion, cell growth assay) PMID:37787768
- dbl2: dbl2delta (deletion, cell viability assay) PMID:34984977
- SPOM_SPNCRNA.177: SPNCRNA.177+ (wild_type, Overexpression, cell growth assay) PMID:34984977
- csc1: csc1delta (deletion, cell growth assay) PMID:37787768
- isp7: isp7delta (deletion, cell growth assay) PMID:37787768
- gcn1: gcn1delta (deletion, cell growth assay) PMID:37787768
- nep1: nep1delta (deletion, cell growth assay) PMID:37787768
- coq5: coq5delta (deletion, cell growth assay) PMID:37787768
- atg1803: atg1803delta (deletion, cell growth assay) PMID:37787768
- SPOM_SPAC926.02: SPAC926.02delta (deletion, cell growth assay) PMID:37787768
- pub2: pub2delta (deletion, cell growth assay) PMID:37787768
- bun107: bun107delta (deletion, cell growth assay) PMID:37787768
- adl1: adl1delta (deletion, cell growth assay) PMID:37787768
- SPOM_SPBC216.03: SPBC216.03delta (deletion, cell growth assay) PMID:37787768
- lag1: lag1delta (deletion, cell growth assay) PMID:37787768
- cti6: cti6delta (deletion, cell growth assay) PMID:37787768
- ure6: ure6delta (deletion, cell growth assay) PMID:37787768
- SPOM_SPBC428.10 (uncharacterized protein): SPBC428.10delta (deletion, cell growth assay) PMID:37787768
- mlg1: mlg1delta (deletion, cell growth assay) PMID:37787768
- yos9 (putative misfolded glycoprotein sensor Yos9): yos9delta (deletion, cell growth assay) PMID:37787768
- pcs2: pcs2delta (deletion, cell growth assay) PMID:37787768
- cki2: cki2delta (deletion, cell growth assay) PMID:37787768
- skb5 (Shk1 kinase-binding protein 5): skb5delta (deletion, cell growth assay) PMID:37787768
- bop1: bop1delta (deletion, cell growth assay) PMID:37787768
- SPOM_SPAC13C5.05C: SPAC13C5.05cdelta (deletion, cell growth assay) PMID:37787768
- trp1322: trp1322delta (deletion, cell growth assay) PMID:37787768
- rip1 (ubiquinol--cytochrome-c reductase catalytic subunit Rip1): rip1delta (deletion, cell growth assay) PMID:37787768
- sds23 (protein sds23): sds23delta (deletion, cell growth assay) PMID:37787768
- ubp3 (ubiquitin hydrolase Ubp3): ubp3delta (deletion, cell growth assay) PMID:37787768
- pth1: pth1delta (deletion, cell growth assay) PMID:37787768
- SPOM_SPBC1604.12 (uncharacterized protein): SPBC1604.12delta (deletion, cell growth assay) PMID:37787768
- cbf12: cbf12delta (deletion, cell growth assay) PMID:37787768
- cbp3: cbp3delta (deletion, cell growth assay) PMID:37787768
- hsp3105: hsp3105delta (deletion, cell growth assay) PMID:37787768
- SPOM_SPCC11E10.09C (alpha-amylase-like protein): SPCC11E10.09cdelta (deletion, cell growth assay) PMID:37787768
- SPOM_SPBC685.03: SPBC685.03delta (deletion, cell growth assay) PMID:37787768
- rog1: rog1delta (deletion, cell growth assay) PMID:37787768
- png2: png2delta (deletion, cell growth assay) PMID:37787768
- SPOM_SPCC663.18: SPCC663.18delta (deletion, cell growth assay) PMID:37787768
- SPOM_SPAC32A11.02C: SPAC32A11.02cdelta (deletion, cell growth assay) PMID:37787768
- ppk27: ppk27delta (deletion, cell growth assay) PMID:37787768
- ubp5: ubp5delta (deletion, cell growth assay) PMID:37787768
- SPOM_SPAC4F10.17: SPAC4F10.17delta (deletion, cell growth assay) PMID:37787768
- dus3: dus3delta (deletion, cell growth assay) PMID:37787768
- hnt3: hnt3delta (deletion, cell growth assay) PMID:37787768
- hob2 (protein hob2): hob2delta (deletion, cell growth assay) PMID:37787768
- hus1: hus1delta (deletion, cell growth assay) PMID:37787768
- SPOM_SPAC25A8.03C: SPAC25A8.03cdelta (deletion, cell growth assay) PMID:37787768
- pho2: pho2delta (deletion, cell growth assay) PMID:37787768
- SPOM_SPBC16G5.19: SPBC16G5.19delta (deletion, cell growth assay) PMID:37787768
- SPOM_SPNCRNA.628: SPNCRNA.628(732-1573) (partial_nucleotide_deletion, Overexpression, cell growth assay) PMID:34984977
- brl1: brl1delta (deletion, cell growth assay) PMID:37787768
- SPOM_SPBC14C8.15: SPBC14C8.15delta (deletion, cell growth assay) PMID:37787768
- ddr48: ddr48delta (deletion, cell growth assay) PMID:37787768
- mei2: mei2delta (deletion, cell growth assay) PMID:37787768
- cta3: cta3delta (deletion, cell growth assay) PMID:37787768
- rho2: rho2delta (deletion, cell growth assay) PMID:37787768
- SPOM_SPBC800.11: SPBC800.11delta (deletion, cell growth assay) PMID:37787768
- hsr1: hsr1delta (deletion, cell growth assay) PMID:37787768
- SPOM_SPAC186.03: SPAC186.03delta (deletion, cell growth assay) PMID:37787768
- srm1: srm1delta (deletion, cell growth assay) PMID:37787768
- pmk1: pmk1delta (deletion, cell growth assay) PMID:37787768
- rmr1 (meiotic recombination protein): rmr1delta (deletion, cell growth assay) PMID:37787768
- psy2: psy2delta (deletion, cell growth assay) PMID:37787768
- gid8: gid8delta (deletion, cell growth assay) PMID:37787768
- atg8: atg8delta (deletion, cell growth assay) PMID:37787768
- cwf11: cwf11delta (deletion, cell growth assay) PMID:37787768
- nog2 (ribosome export GTPase): nog2delta (deletion, cell growth assay) PMID:37787768
- mgr2: mgr2delta (deletion, cell growth assay) PMID:37787768
- cbc3: cbc3delta (deletion, cell growth assay) PMID:37787768
- SPOM_SPAC23H3.11C: max1delta (deletion, cell growth assay) PMID:37787768
- SPOM_SPBC215.01: gyp4delta (deletion, cell growth assay) PMID:37787768
- sck2: sck2delta (deletion, cell viability assay) PMID:34984977
- med6: med6delta (deletion, cell growth assay) PMID:37787768
- SPOM_SPAP27G11.12: hid3delta (deletion, cell growth assay) PMID:37787768
- hdd1 (metal-dependent HD domain-containing phosphohydrolase): hdd1delta (deletion, cell growth assay) PMID:34984977
- spo15: spo15delta (deletion, cell growth assay) PMID:37787768
- SPOM_SPAC22H10.02: SPAC22H10.02delta (deletion, cell growth assay) PMID:37787768
- tgp1: tgp1delta (deletion, cell growth assay) PMID:37787768
- rsc58: rsc58delta (deletion, cell growth assay) PMID:37787768
- moe1: moe1delta (deletion, cell viability assay) PMID:34984977
- mug178: mug178delta (deletion, cell growth assay) PMID:37787768
- ppk29: ppk29delta (deletion, cell growth assay) PMID:37787768
- nab3: nab3delta (deletion, cell growth assay) PMID:37787768
- ght3: ght3delta (deletion, cell growth assay) PMID:37787768
- rps802: rps802delta (deletion, cell growth assay) PMID:37787768
- SPOM_SPBC16E9.20: SPBC16E9.20delta (deletion, cell growth assay) PMID:37787768
- nud3: nud3delta (deletion, cell growth assay) PMID:37787768
- SPOM_SPAC17C9.11C: SPAC17C9.11cdelta (deletion, cell growth assay) PMID:37787768
- ubp11: ubp11delta (deletion, cell growth assay) PMID:37787768
- SPOM_SPBP8B7.26: SPBP8B7.26delta (deletion, cell growth assay) PMID:37787768
- hgh1: hgh1delta (deletion, cell growth assay) PMID:37787768
- SPOM_SPBPB2B2.05: SPBPB2B2.05delta (deletion, cell growth assay) PMID:37787768
- sdh2: sdh2delta (deletion, cell growth assay) PMID:37787768
- pac4 (proteasome assembly chaperone Pac4): pac4delta (deletion, cell growth assay) PMID:37787768
- elp3: elp3delta (deletion, cell viability assay) PMID:34984977
- ftm4: ftm4delta (deletion, cell growth assay) PMID:37787768
- new14: new14delta (deletion, cell growth assay) PMID:37787768
- mic26: mic26delta (deletion, cell growth assay) PMID:37787768
- jmj1: jmj1delta (deletion, cell growth assay) PMID:37787768
- pms1: pms1delta (deletion, cell growth assay) PMID:37787768
- atg3: atg3delta (deletion, cell growth assay) PMID:37787768
- tip41: tip41delta (deletion, cell growth assay) PMID:37787768
- rga10: rga10delta (deletion, cell growth assay) PMID:37787768
- SPOM_SPBC16G5.07C: sto1delta (deletion, cell growth assay) PMID:37787768
- SPOM_SPBC1703.13C: mir1delta (deletion, cell growth assay) PMID:37787768
- hmt2: hmt2delta (deletion, cell growth assay) PMID:27005325
- cch1: cch1delta (deletion, cell growth assay) PMID:37787768
- SPOM_SPBC1773.16C: SPBC1773.16cdelta (deletion, cell growth assay) PMID:37787768
- SPOM_SPCC1494.01: SPCC1494.01delta (deletion, cell growth assay) PMID:37787768
- cyt2: cyt2delta (deletion, cell growth assay) PMID:37787768
- SPOM_SPBC1271.07C: SPBC1271.07cdelta (deletion, cell growth assay) PMID:37787768
- SPOM_SPCC417.12: SPCC417.12delta (deletion, cell growth assay) PMID:37787768
- dal52: dal52delta (deletion, cell growth assay) PMID:37787768
- swc3: swc3delta (deletion, cell growth assay) PMID:37787768
- cao2: cao2delta (deletion, cell growth assay) PMID:37787768
- acb1: acb1delta (deletion, cell growth assay) PMID:37787768
- cmc1: cmc2delta (deletion, cell growth assay) PMID:37787768
- fzo1 (dynamin-like GTPase fzo1): fzo1delta (deletion, cell growth assay) PMID:37787768
- SPOM_SPAC2H10.04: SPAC2H10.04delta (deletion, cell growth assay) PMID:37787768
- spx2: spx2delta (deletion, cell growth assay) PMID:37787768
- sac12 (inositol polyphosphate phosphatase): sac12delta (deletion, cell growth assay) PMID:37787768
- SPOM_SPBC1539.02: SPBC1539.02delta (deletion, cell growth assay) PMID:37787768
- utp16: utp16delta (deletion, cell growth assay) PMID:37787768
- byr3: byr3delta (deletion, cell growth assay) PMID:37787768
- SPOM_SPAC1399.06: SPAC1399.06delta (deletion, cell growth assay) PMID:37787768
- sdh1: sdh1delta (deletion, cell growth assay) PMID:37787768
- rnh202: rnh202delta (deletion, cell growth assay) PMID:37787768
- tae1: tae1delta (deletion, cell growth assay) PMID:37787768
- mag1: mag1delta (deletion, cell growth assay) PMID:37787768
- num1: num1delta (deletion, cell growth assay) PMID:37787768
- mak1: mak1delta (deletion, cell growth assay) PMID:37787768
- gti1: gti1delta (deletion, cell growth assay) PMID:37787768
- tlg2: tlg2delta (deletion, cell growth assay) PMID:37787768
- fau1 (5-formyltetrahydrofolate cyclo-ligase): fau1delta (deletion, cell growth assay) PMID:37787768
- msn5: msn5delta (deletion, cell growth assay) PMID:37787768
- rsv2: rsv2delta (deletion, cell growth assay) PMID:37787768
- rpl3002: rpl3002delta (deletion, cell growth assay) PMID:37787768
- fmp40: sel0delta (deletion, cell viability assay) PMID:34984977
- swi10: swi10delta (deletion, cell growth assay) PMID:37787768
- rpl1001: rpl1001delta (deletion, cell growth assay) PMID:37787768
- oxa101: oxa101delta (deletion, cell growth assay) PMID:37787768
- dre2: dre2delta (deletion, cell growth assay) PMID:37787768
- SPOM_SPAC23A1.14C: SPAC23A1.14cdelta (deletion, cell growth assay) PMID:37787768
- puc1: puc1delta (deletion, cell growth assay) PMID:37787768
- pab2: pab2delta (deletion, cell growth assay) PMID:37787768
- SPOM_SPCC584.13: SPCC584.13delta (deletion, cell growth assay) PMID:37787768
- par1: par1delta (deletion, cell viability assay) PMID:34984977
- snt2: snt2delta (deletion, cell growth assay) PMID:37787768
- rec6: rec6delta (deletion, cell growth assay) PMID:37787768
- xrc4 (protein Xrc4): xrc4delta (deletion, cell growth assay) PMID:37787768
- SPOM_SPAC3H1.06C: SPAC3H1.06cdelta (deletion, cell growth assay) PMID:37787768
- snx41: snx41delta (deletion, cell growth assay) PMID:37787768
- ncs1: ncs1delta (deletion, cell growth assay) PMID:37787768
- rem1 (meiosis specific cyclin Rem1): rem1delta (deletion, cell growth assay) PMID:37787768
- gpd1: gpd1delta (deletion, cell growth assay) PMID:37787768
- SPOM_SPBPB10D8.04C: ssu1delta (deletion, cell growth assay) PMID:37787768
- fmd3 (glutathione-dependent formaldehyde dehydrogenase): fmd3delta (deletion, cell growth assay) PMID:37787768
- cox18: cox18delta (deletion, cell growth assay) PMID:37787768
- SPOM_SPBC3B8.06: SPBC3B8.06delta (deletion, cell growth assay) PMID:37787768
- opa3: opa3delta (deletion, cell growth assay) PMID:37787768
- bfr1: bfr1delta (deletion, cell growth assay) PMID:37787768
- swr1: swr1delta (deletion, cell growth assay) PMID:37787768
- SPOM_SPBPB7E8.01: SPBPB7E8.01delta (deletion, cell growth assay) PMID:37787768
- SPOM_SPBC428.15: SPBC428.15delta (deletion, cell growth assay) PMID:37787768
- noc12: noc12delta (deletion, cell growth assay) PMID:37787768
- fsc1: fsc1delta (deletion, cell growth assay) PMID:37787768
- uve1 (endonuclease Uve1): uve1delta (deletion, cell growth assay) PMID:37787768
- cnt5: cnt5delta (deletion, cell growth assay) PMID:37787768
- atg14: atg14delta (deletion, cell growth assay) PMID:37787768
- ure4 (urease accessory protein UreD): ure4delta (deletion, cell growth assay) PMID:37787768
- med1: med1delta (deletion, cell growth assay) PMID:37787768
- mad3: mad3delta (deletion, cell growth assay) PMID:37787768
- ina22 (protein Ina22): ina22delta (deletion, cell growth assay) PMID:37787768
- atg101: atg101delta (deletion, cell growth assay) PMID:37787768
- tls1: tls1delta (deletion, cell growth assay) PMID:37787768
- cox12: cox12delta (deletion, cell growth assay) PMID:37787768
- sac32: sac32delta (deletion, cell growth assay) PMID:37787768
- slx9: slx9delta (deletion, cell growth assay) PMID:37787768
- ubp15: ubp15delta (deletion, cell growth assay) PMID:37787768
- psi1: psi1delta (deletion, cell growth assay) PMID:37787768
- mid1: mid1delta (deletion, cell growth assay) PMID:37787768
- cps1: cps1delta (deletion, cell growth assay) PMID:37787768
- ath1: ath1delta (deletion, cell growth assay) PMID:37787768
- zip3: zip3delta (deletion, cell growth assay) PMID:37787768
- SPOM_SPAC16E8.13: SPAC16E8.13delta (deletion, cell growth assay) PMID:37787768
- edc3: edc3delta (deletion, cell growth assay) PMID:37787768
- ect1: ect1delta (deletion, cell growth assay) PMID:37787768
- atg16: atg16delta (deletion, cell growth assay) PMID:37787768
- SPOM_SPAPB1A11.03: SPAPB1A11.03delta (deletion, cell growth assay) PMID:37787768
- SPOM_SPCC191.10: SPCC191.10delta (deletion, cell growth assay) PMID:37787768
- der1: der1delta (deletion, cell growth assay) PMID:37787768
- meu17: meu17delta (deletion, cell growth assay) PMID:37787768
- nse6: nse6delta (deletion, cell growth assay) PMID:37787768
- tfs1: tfs1delta (deletion, cell growth assay) PMID:37787768
- cbp7: cbp7delta (deletion, cell growth assay) PMID:37787768
- amf1: amf1delta (deletion, cell growth assay) PMID:37787768
- mug58: mug58delta (deletion, cell growth assay) PMID:37787768
- cqd1: cqd1delta (deletion, cell growth assay) PMID:37787768
- nup40 (nucleoporin Nup40): nup40delta (deletion, cell growth assay) PMID:37787768
- ssd2 (succinate-semialdehyde dehydrogenase): ssd2delta (deletion, cell growth assay) PMID:37787768
- SPOM_SPAC869.01 (amidase): SPAC869.01delta (deletion, cell growth assay) PMID:37787768
- pob3: pob3delta (deletion, cell growth assay) PMID:37787768
- SPOM_SPBC17G9.12C: SPBC17G9.12cdelta (deletion, cell growth assay) PMID:37787768
- sts5: sts5delta (deletion, cell growth assay) PMID:37787768
- sdd3: sdd3delta (deletion, cell growth assay) PMID:37787768
- mpr1: mpr1delta (deletion, cell growth assay) PMID:37787768
- SPOM_SPBPB21E7.11: SPBPB21E7.11delta (deletion, cell growth assay) PMID:37787768
- slf1: slf1delta (deletion, cell growth assay) PMID:37787768
- SPOM_SPBC32F12.12C: SPBC32F12.12cdelta (deletion, cell growth assay) PMID:37787768
- SPOM_SPAC27D7.11C: SPAC27D7.11cdelta (deletion, cell growth assay) PMID:37787768
- rkr1: rkr1delta (deletion, cell growth assay) PMID:37787768
- mmd1: mmd1delta (deletion, cell growth assay) PMID:37787768
- gls2: gls2delta (deletion, cell growth assay) PMID:37787768
- arg11: arg11delta (deletion, cell growth assay) PMID:37787768
- SPOM_SPNCRNA.256: SPNCRNA.256+ (wild_type, Overexpression, cell growth assay) PMID:34984977
- vps1301: vps1301delta (deletion, cell growth assay) PMID:37787768
- hul5: hul5delta (deletion, cell growth assay) PMID:37787768
- dip5 (amino acid transporter Dip5): dip5delta (deletion, cell growth assay) PMID:37787768
- ubx2: ubx2delta (deletion, cell growth assay) PMID:37787768
- tip1: tip1delta (deletion, cell growth assay) PMID:37787768
- rps1902: rps1902delta (deletion, cell growth assay) PMID:37787768
- mmp2: mmp2delta (deletion, cell growth assay) PMID:37787768
- syj1: syj1delta (deletion, cell growth assay) PMID:37787768
- odr1: odr1delta (deletion, cell growth assay) PMID:37787768
- dbp7: dbp7delta (deletion, cell growth assay) PMID:37787768
- fil1: fil1delta (deletion, cell growth assay) PMID:37787768
- alo1: alo1delta (deletion, cell growth assay) PMID:37787768
- bun62: bun62delta (deletion, cell growth assay) PMID:37787768
- rmn1: rmn1delta (deletion, cell growth assay) PMID:37787768
- snx3: snx3delta (deletion, cell growth assay) PMID:37787768
- SPOM_SPAC1327.01C: SPAC1327.01cdelta (deletion, cell growth assay) PMID:37787768
- SPOM_SPAC24H6.10C: aro4delta (deletion, cell growth assay) PMID:37787768
- ctf18: ctf18delta (deletion, cell growth assay) PMID:37787768
- hht1: hht1delta (deletion, cell growth assay) PMID:37787768
- ppk30: ppk30delta (deletion, cell growth assay) PMID:37787768
- SPOM_SPBC1271.05C: SPBC1271.05cdelta (deletion, cell growth assay) PMID:37787768
- mrpl1: mrpl1delta (deletion, cell viability assay) PMID:34984977
- SPOM_SPBC32F12.07C: SPBC32F12.07cdelta (deletion, cell growth assay) PMID:37787768
- SPOM_SPAC11D3.09: agm1delta (deletion, cell growth assay) PMID:37787768
- pdc201: pdc201delta (deletion, cell growth assay) PMID:37787768
- dlc1: dlc1delta (deletion, cell growth assay) PMID:37787768
- SPOM_SPBC1348.07: SPBC1348.07delta (deletion, cell growth assay) PMID:37787768
- asr1: asr1delta (deletion, cell growth assay) PMID:37787768
- ggt2: ggt2delta (deletion, cell growth assay) PMID:37787768
- SPOM_SPAC1002.20 (uncharacterized protein): SPAC1002.20delta (deletion, cell growth assay) PMID:37787768
- gtp1: gtp1delta (deletion, cell growth assay) PMID:37787768
- ecm31: ecm31delta (deletion, cell growth assay) PMID:37787768
- cox5: cox5delta (deletion, cell growth assay) PMID:37787768
- jmj4: jmj4delta (deletion, cell growth assay) PMID:37787768
- SPOM_SPAC1F5.03C: SPAC1F5.03cdelta (deletion, cell growth assay) PMID:37787768
- ank1: ank1delta (deletion, cell viability assay) PMID:34984977
- naa20: naa20delta (deletion, cell growth assay) PMID:37787768
- atx1: atx1delta (deletion, cell growth assay) PMID:37787768
- zds1: zds1delta (deletion, cell growth assay) PMID:37787768
- ppk22: ppk22delta (deletion, cell growth assay) PMID:37787768
- SPOM_SPCC24B10.03: SPCC24B10.03delta (deletion, cell growth assay) PMID:37787768
- ubr11: ubr11delta (deletion, cell growth assay) PMID:37787768
- crb2: crb2delta (deletion, cell growth assay) PMID:37787768
- rps1001: rps1001delta (deletion, cell growth assay) PMID:37787768
- snf59: snf59delta (deletion, cell growth assay) PMID:37787768
- atg11: atg11delta (deletion, cell growth assay) PMID:37787768
- cho2: cho2delta (deletion, cell growth assay) PMID:37787768
- cao1: cao1delta (deletion, cell growth assay) PMID:37787768
- SPOM_SPAPJ695.01C: SPAPJ695.01cdelta (deletion, cell growth assay) PMID:37787768
- atp11: atp11delta (deletion, cell growth assay) PMID:37787768
- cbp8: cbp8delta (deletion, cell growth assay) PMID:37787768
- skb1 (protein arginine N-methyltransferase Skb1): skb1delta (deletion, cell growth assay) PMID:37787768
- mim1: mim1delta (deletion, cell growth assay) PMID:37787768
- icp55: icp55delta (deletion, cell growth assay) PMID:37787768
- ctf1 (cleavage and polyadenylation specificity factor complex subunit Ctf1): ctf1delta (deletion, cell growth assay) PMID:37787768
- pom34: pom34delta (deletion, cell growth assay) PMID:37787768
- SPOM_SPAC1687.14C: SPAC1687.14cdelta (deletion, cell growth assay) PMID:37787768
- efm4: efm4delta (deletion, cell growth assay) PMID:37787768
- SPOM_SPCC569.02C (uncharacterized protein): SPCC569.02cdelta (deletion, cell growth assay) PMID:37787768
- hva22: hva22delta (deletion, cell growth assay) PMID:37787768
- obr1: obr1delta (deletion, cell growth assay) PMID:37787768
- sul2: sul2delta (deletion, cell growth assay) PMID:37787768
- atp7 (F0-ATPase subunit D): atp7delta (deletion, cell growth assay) PMID:37787768
- nic1 (plasma membrane NiCoT heavy metal ion transmembrane transporter Nic1): nic1delta (deletion, cell growth assay) PMID:37787768
- SPOM_SPAPB2B4.07 (ubiquitin UBTD1 family protein): SPAPB2B4.07delta (deletion, cell viability assay) PMID:34984977
- rpl2001: rpl2001delta (deletion, cell growth assay) PMID:37787768
- adh1: adh1delta (deletion, cell viability assay) PMID:34984977
- ctl1: ctl1delta (deletion, cell growth assay) PMID:37787768
- cha4: cha4delta (deletion, cell growth assay) PMID:37787768
- tor1: tor1delta (deletion, cell viability assay) PMID:34984977
- hht2: hht2delta (deletion, cell growth assay) PMID:37787768
- SPOM_SPAC19G12.09: SPAC19G12.09delta (deletion, cell growth assay) PMID:37787768
- rrp8: rrp8delta (deletion, cell growth assay) PMID:37787768
- aca1: aca1delta (deletion, cell viability assay) PMID:34984977
- sst1: sst1delta (deletion, cell growth assay) PMID:37787768
- SPOM_SPBC21B10.15: SPBC21B10.15delta (deletion, cell growth assay) PMID:37787768
- SPOM_SPAC23C4.04C: SPAC23C4.04cdelta (deletion, cell growth assay) PMID:37787768
- rap1: rap1delta (deletion, cell growth assay) PMID:37787768
- erd2: erd2delta (deletion, cell growth assay) PMID:37787768
- hsp104: hsp104delta (deletion, cell growth assay) PMID:37787768
- otu1: otu1delta (deletion, cell growth assay) PMID:37787768
- dlc2: dlc2delta (deletion, cell growth assay) PMID:37787768
- mug151 (transcriptional regulator HCNGP-like protein): mug151delta (deletion, cell growth assay) PMID:37787768
- not3: not3delta (deletion, cell growth assay) PMID:37787768
- mub1: mub1delta (deletion, cell growth assay) PMID:37787768
- plb2: plb2delta (deletion, cell growth assay) PMID:37787768
- ibp1: ibp1delta (deletion, cell growth assay) PMID:37787768
- oms1: oms1delta (deletion, cell growth assay) PMID:37787768
- nde1: nde1delta (deletion, cell growth assay) PMID:37787768
- oac1: oac1delta (deletion, cell growth assay) PMID:37787768
- pat10: pat10delta (deletion, cell growth assay) PMID:37787768
- cys12 (cysteine synthase-like protein Cys12): cys12delta (deletion, cell growth assay) PMID:37787768
- rpl3202: rpl3202delta (deletion, cell viability assay) PMID:34984977
- rps1602: rps1602delta (deletion, cell growth assay) PMID:37787768
- mrz1: mrz1delta (deletion, cell growth assay) PMID:37787768
- SPOM_SPBC4B4.12C: SPBC4B4.12cdelta (deletion, cell growth assay) PMID:37787768
- tho3: tho3delta (deletion, cell growth assay) PMID:37787768
- ypa2: ypa2delta (deletion, cell growth assay) PMID:37787768
- SPOM_SPBC16E9.15: SPBC16E9.15delta (deletion, cell growth assay) PMID:37787768
- csr103: csr103delta (deletion, cell growth assay) PMID:37787768
- tif310: tif310delta (deletion, cell viability assay) PMID:34984977
- ins1: ins1delta (deletion, cell growth assay) PMID:37787768
- aah3: aah3delta (deletion, cell growth assay) PMID:37787768
- SPOM_SPAC11D3.01C: SPAC11D3.01cdelta (deletion, cell growth assay) PMID:37787768
- tsn1 (translin): tsn1delta (deletion, cell growth assay) PMID:37787768
- ght5: ght5delta (deletion, cell growth assay) PMID:37787768
- avl9: avl9delta (deletion, cell growth assay) PMID:37787768
- gmh6: gmh6delta (deletion, cell growth assay) PMID:37787768
- mmb1: mmb1delta (deletion, cell growth assay) PMID:37787768
- mug94: mug94delta (deletion, cell growth assay) PMID:37787768
- vps36: vps36delta (deletion, cell growth assay) PMID:37787768
- SPOM_SPAC1296.01C (phosphoacetylglucosamine mutase): SPAC1296.01cdelta (deletion, cell growth assay) PMID:37787768
- prz1: prz1delta (deletion, cell growth assay) PMID:37787768
- ilv6: ilv6delta (deletion, cell growth assay) PMID:37787768
- yta12: yta12delta (deletion, cell growth assay) PMID:37787768
- atg10: atg10delta (deletion, cell growth assay) PMID:37787768
- din1: din1delta (deletion, cell growth assay) PMID:37787768
- SPOM_SPCC61.05: SPCC61.05delta (deletion, cell growth assay) PMID:37787768
- rps1002: rps1002delta (deletion, cell growth assay) PMID:37787768
- SPOM_SPBC19G7.18C (uncharacterized protein): mrx17delta (deletion, cell growth assay) PMID:37787768
- SPOM_SPAC2G11.09: SPAC2G11.09delta (deletion, cell growth assay) PMID:37787768
- cwf18: cwf18delta (deletion, cell growth assay) PMID:37787768

Identifier: FYPO:0003383
Synonyms: resistance to 2-methyl-prop-2-yl-hydroperoxide; resistance to t-BOOH; resistance to TBHP; resistance to tert-butyl hydroperoxide during vegetative growth; resistant to tert-butyl hydroperoxide
Parent terms: is a increased resistance to chemical during vegetative growth
